Organism: Mus musculus
Source: miEAA, GO Annotations indirect mature

microRNAs (20):
- mmu-miR-1943-5p
- mmu-miR-17-5p
- mmu-miR-344e-3p
- mmu-miR-185-5p
- mmu-miR-3473a
- mmu-miR-1912-3p
- mmu-miR-743b-3p
- mmu-miR-669o-3p
- mmu-miR-758-3p
- mmu-miR-669a-3p
- mmu-miR-882
- mmu-miR-210-3p
- mmu-miR-743a-3p
- mmu-miR-344d-3p
- mmu-miR-425-5p
- mmu-miR-31-5p
- mmu-miR-20a-5p
- mmu-miR-126a-5p
- mmu-miR-669a-3-3p
- mmu-miR-410-3p

microRNA set: bud outgrowth involved in lung branching (GO:0060447)
